# UAGGAGC

Organism: Mus musculus
Source: miEAA, miRBase Seed family mature

microRNAs (1):
- mmu-miR-7080-5p
